larval maxillary segment sense organ
Drosophila melanogaster, Alliance of Genome Resources curated wild-type expression

Any larval sense organ (FBbt:00002639) that is part of some maxillary segment (FBbt:00000013).

Identifier: FBbt:00002689
Parent terms: is a dorsal ectoderm derivative; is a embryonic/larval head sense organ; part of larval maxillary segment
Child terms with annotated genes: terminal organ (38); ventral organ (2)

Genes expressed here (1):
- Con (Connectin): (embryonic stage 12, RNA in situ) PMID:1363542

Further genes annotated to more specific terms (38):
alpha-Man-Ia Desi Dll Eaat2 Fas1 Gr21a Gr28a Gr28b Gr2a Gr32a Gr66a Ir25a Ir56c Ir60c Ir76b Ir7b Ir7d Ir7e Ir7g Ir94e Ir94h lncRNA:sphinx Optix Or30a Or42a
Or49a Or63a Or85c pdm2 ppk10 ppk11 ppk13 ppk19 ppk6 pros Ret sano sNPF
